GO term: acetyl-CoA hydrolase activity
Species: Dictyostelium discoideum
Database: Gene Ontology annotations
Description: Catalysis of the reaction: acetyl-CoA + H2O = acetate + CoA + H+.
Identifier: GO:0003986
Parent terms: is a acyl-CoA hydrolase activity
Aspect: molecular function
Evidence codes: IBA biological aspect of ancestor; IEA electronic annotation; ISS sequence or structural similarity

Genes annotated directly (1):
- DDB_G0287519 (acetyl-coA hydrolase): enables, IEA; ISS; IBA
